Organism: Homo sapiens
Source: Enrichr library CellMarker 2024
Set type: marker genes of a cell type
Resource: http://bio-bigdata.hrbmu.edu.cn/CellMarker/

Genes (9):
PIP, KRT8, PDPN, KRT7, MUC1, GATA3, MYD88, MMP9, VIM

Set: Paget Cell Skin Human
